DisGeNET
Organism: Homo sapiens
Source: Enrichr
Each entry lists genes associated with a disease.

## Histiocytoma
Genes: CREB1, KLRK1, FAS, IGF1, IGF2, HSP90B1, TP53

## Histiocytosis, Non-Langerhans-Cell
Genes: MAP2K1, ARAF, BRAF, ZHX2, MAP2K7, RAF1

## Histoplasmosis
Genes: ATP6V1A, RPS4X, STAT1, FOLH1B, LTB, TNF, HLA-B

## Hoarse cry
Genes: LAMA3, PAX8, ASAH1, TSHB, TSHR

## Hoarse voice due to vocal cord paresis
Genes: SLC5A7, MFN2, TRPV4, GDAP1, LONP1

## Hodgkin's-like
Genes: KLHDC8B, TNFRSF8, CHRDL1, ACSBG1, RAPH1, CCL18, ALK

## Hoffman's Reflex
Genes: CHRNB2, ATXN7, TTPA, PMP22, ABAT

## Hooked clavicle
Genes: SKI, CDT1, ORC1, SLC35D1, NEK1, INPPL1, SCARF2

## Horizontal eyebrow
Genes: SKI, RERE, DEAF1, PRDM16, EBF3, KCNAB2, TRAPPC9, GABRD

## Hot flushes
Genes: HSD3B1, TACR3, CYP1B1, ESR1, SLC6A2, ESR2, SLC6A4

## Human metapneumovirus infection
Genes: SCT, ISYNA1, MAVS, PPIP5K1, TSLP, NCR1, TNF

## Hydroa Vacciniforme
Genes: PLK2, ERCC8, UVSSA, ERCC6, CCR4

## Hydrocephalus Adverse Event
Genes: ARFGEF2, BLTP1, NID1, DPH1, PLOD1, TMEM92, FGFR2

## Hydrocephalus Ex-Vacuo
Genes: CCDC88C, THAS, SIN3A, HYDIN, IFT122, CRPPA

## Hydrolethalus syndrome
Genes: PUS3, DDX25, HYLS1, PKNOX2, KIF7

## Hyper-Immunoglobulin E Syndrome, Autosomal Dominant
Genes: IL17A, IL1RN, MTA2, CARD9, STAT3, DOCK8, IFNG, TGFBR1

## HyperCalcification of skull base
Genes: NOTCH3, TGFB1, SETBP1, ANKH, FLNA, LBR, AMER1

## HyperMineralization of skull base
Genes: NOTCH3, TGFB1, SETBP1, ANKH, FLNA, LBR, AMER1

## Hyperactive renin-angiotensin system
Genes: SCNN1G, SLC26A3, SLC12A1, SCNN1B, SCNN1A, CLCNKB, KCNJ1, NR3C2

## Hyperamylasemia
Genes: MYCBP, AMY2A, AMY1A, AMY2B, AMY1B, AMY1C

## Hyperargininemia
Genes: MED23, ARG1, NOS1, NOS2, BMAL1, DECR1, TP53, TNFRSF1B

## Hyperbilirubinemia, Hereditary
Genes: F7, ABCC2, CALB1, ABCC3, ALAS2, HMBS, BCL2, HMGB1

## Hypercalcemia, Infantile
Genes: GCM2, CYP24A1, SLC34A1, CDC73, MEN1

## Hyperchloremia
Genes: WNK1, CUL3, WNK4, KLHL3, REN, RAPGEF5

## Hyperchloremic metabolic acidosis
Genes: GALT, WNK1, CUL3, WNK4, KLHL3, SLC4A1, CTNS, NEUROG3

## Hyperchloriduria
Genes: SLC12A1, BSND, CLCNKB, CLCNKA, KCNJ1

## Hyperechogenic kidneys
Genes: SARS2, INVS, TCTN2, REN, CEP290

## Hypergonadotropic Ovarian Failure, X-Linked
Genes: NR5A1, WT1, XPNPEP2, FMR1, MCM9, CYP2C19, NFE2L2

## Hyperhidrosis Palmaris Et Plantaris
Genes: MBTPS2, COL17A1, WNT10A, KRT17, TRPV3, RSPO1, SERPINB7

## Hyperhomocystinemia
Genes: LMBRD1, MTRR, ABCD4, MTHFR, MTR, MMACHC, MMADHC

## Hyperimmunoglobulinemia D
Genes: MVK, IL1RN, MEFV, NLRP3, TNF, FDFT1, TNFRSF1A

## Hyperkalemic periodic paralysis
Genes: KCNE3, EIF3K, KCNA3, CACNA1C, CACNA1S, SCN4A

## Hyperkeratosis of the palms and soles and esophageal papillomas
Genes: RHBDF2, GJB2, KRT16, TRPV3, KRT6C

## Hypermagnesiuria
Genes: EGF, CASR, CNNM2, CLDN16, GNA11, CLDN19

## Hypernatriuria
Genes: AVPR2, CYP11A1, HSD3B2, BSND, CLCNKB, CLCNKA

## Hyperphosphatasemia with bone disease
Genes: TNFRSF11A, BTF3P11, CALCA, TNFSF11, TNFRSF11B

## Hyperphosphatasia with Mental Retardation
Genes: PIGV, PGAP2, PGAP3, PIGO, PIGL, PIGW, PIGY

## Hyperplasia of columella
Genes: ATP6V1E1, GJA1, HDAC4, SRCAP, FLI1

## Hyperplasia of foramen magnum
Genes: GPSM2, CREBBP, RAB23, EP300, FLNA, RUNX2

## Hyperplasia of forehead
Genes: RNF125, MEIS2, SRC, FMR1, FLNA, SUMF1

